Organism: Homo sapiens
Source: KEA3, The Kinase Library library
Content: substrates predicted from peptide-array kinase motifs

Predicted substrates (833):
NUP93 CEP170B CCDC6 DCBLD2 POF1B CUX1 PRRT3 USP15 MORC3 SLC9A1 MLLT1 NOXO1 RPS20 CORO1A NOP2 MTSS1 MAPKAP1 MYOD1 LMNA TAMALIN ECT2 PAK6 DKC1 SRSF7 LRRFIP1
EEF1A2 SORBS2 KHDRBS1 MTSS2 PLEKHA6 BAIAP2L1 CLIP1 HAUS8 TNRC6C CARD9 MAP4K3 PKD2 NPHP4 HABP4 KRIT1 ECE1 ERCC6L FCGR2A ERBB4 NUP153 SEPTIN5 ACTA2 ASIC1 RIC3 MYO9B
EHD1 STYX UTP25 ABI2 KIAA1217 NOX5 DES VRK1 KIRREL1 KANK2 EXOC2 AATF F11R MAP4K2 DGAT1 GDI2 FRK PATZ1 CD99L2 PPFIA1 PIP4K2A CASS4 ARHGEF26 RELB PFKFB2
KIAA0930 SENP1 AFF1 CDR2L JUNB PKP3 NF2 MPRIP PI4KA GIT1 ENTR1 PRKDC TGM1 CTTNBP2 CAVIN2 SAC3D1 PRRC2A KTN1 PRKCD PFKP NOS3 VIM CAPN1 MUC1 CD226
EEF1A1 PARD6A HNRNPA1L2 EIF4E EPRS1 SUGP2 PHACTR4 PLEKHG1 MC1R RPL4 ACTN3 MYH2 SRRM2 DNTTIP2 H3C10 BIVM-ERCC5 EPB41L2 BORA MAP4K1 TBL1X OBI1 HNRNPA1 EPS8L2 NHSL3 KCNA5
LIMK2 VIRMA ARHGAP17 DIDO1 PRR15 ABR ABL1 AFDN ZDHHC8 POLR1G RASGRP3 EZR PLEKHO1 WDR37 CASR RASA1 AMOTL2 FGG AHR ZNF24 MBP HECW1 PRPF31 SAMD14 TTF1
MSX2 POLD2 SLC20A2 PLD2 TUT7 RNF123 SF1 ARF3 MYH3 EIF2AK2 BCAR3 SLC39A10 DVL3 PLA2G4A MPHOSPH6 PLEKHG3 NLGN4X JUP SLC1A3 ZNF57 FTSJ1 RACK1 RAPH1 NSD1 HNRNPL
FAM171A1 IRS2 MAP7D1 PARVA SIPA1L3 TRPV4 NOSIP MARVELD2 FEN1 PLEKHA7 APBA3 PKP1 MYH8 CLCN1 DOCK10 PEG3 VCL ERBB2 TUBA3E STK38L CCM2L ATXN7L3 ATG4B CD5 TAOK1
RING1 ATF6 TANC1 CYBA MICALL1 MSN SCYL1 FHOD1 SOCS6 PTPN6 RAB23 KLF10 MAP3K5 CCDC85C NAV2 NEO1 WIPF2 NUP35 APC NAV1 DENND2C LUC7L2 ZNF687 SMN2 SHC1
TMPO H1-2 TP63 SCARF2 ARVCF CTNND1 ARHGAP45 ATF2 AKAP5 ABLIM1 ZAP70 NUP133 S1PR1 CYP2E1 KCNQ2 PPP1R11 PRICKLE1 ARAP3 PPFIBP2 PARD3 TUBA1C IRF3 NES RPS6KC1 CDK17
UFD1 ACD RAB7A ABI1 CGN SUPT16H TAOK2 PUM1 TNS1 ARPC4-TTLL3 TACC3 SH2D4B NFKB2 PKMYT1 STK24 GIT2 AMOT CAPZB CCN1 WNK1 CCNY TJP3 LDB3 CDKN2A TRIO
SKP2 DGKG TLN1 UTP15 CDC25B CFAP45 KMT2B H3C6 CSNK1D ARHGAP11A MMP14 PPFIBP1 KMT2A TP53BP2 SATB1 LRRC8D PARD6B TRRAP FSCN1 DRD2 METAP2 RASSF1 PHIP YBX3 MARS1
TADA3 NUFIP2 SACK1B CARMIL1 MOB3A CHP1 FASN BIN1 MYO10 EHD2 CHD1 HUWE1 CTPS1 JUN CORO1B IQGAP1 HYCC2 PHLDB1 CPSF7 DIP2B APLP2 KCND3 ROCK2 KCNQ3 JADE3
EXOSC4 DCC STK10 IDH2 PHLPP1 RPL7 HNRNPA0 CENPK REPS1 PLD1 ZIC5 DIP2C SLC12A5 PRAG1 TRPV6 RALA AGMO CLDN18 KIF13A CEP135 PTTG1 RDX CLASP1 RFX7 TSN
STX4 CLTC RAB3GAP1 BLM TRPM7 FGD3 TMUB1 MAP3K7 AKTIP STK38 MCTS1 STK4 KLF2 NOP56 ACIN1 KIAA1671 COL17A1 RAB3C LRCH2 MYBPC2 RICTOR PARD6G GSDME SLC6A3 PGK2
DSP ITPR3 NAV3 H3C7 HNRNPA3 SRC WASHC2A ANXA6 MAP3K21 USP54 CDK5 PEAR1 CLINT1 H3C8 PDCD10 LATS1 LATS2 ITGB4 ZCCHC17 ARF1 CYFIP1 CTNNAL1 PA2G4 PRAM1 HSP90AA1
MYH14 DOCK2 USP43 CHTF18 TIRAP AP2B1 RAI14 CCDC124 NCAPH GPR37 SYDE1 LSM6 RAB44 HCN2 SUGT1 RAP1GAP ZNF830 ZNF316 RPL15 TPD52L2 EGFR DOCK5 TIAM2 MYO3A RAB40C
HSPB8 ABCC4 CD28 CACNA1B PPM1H ANXA5 PACSIN2 GMIP NHERF1 PLEKHH1 MYH1 FXN PDCD11 CHEK2 ARHGAP18 DARS1 VDR SYNM MAFG TRMO MADD KCNH2 DCBLD1 SMN1 RAB3B
RPS14 CDC42EP1 DLG5 PHLDB2 FLII RASSF8 C2CD2L MYH7 SPTAN1 VHL KLF4 RABGEF1 ARHGAP25 ACTC1 DIP2A INF2 CSNK2B GPRC5B FLOT1 WWC3 ACTG2 AKT1S1 GPX1 ZDHHC18 CREBBP
CAVIN3 MICAL1 ADCY2 PRP4K ERBIN RUSC2 FOXG1 GRIN1 H3C1 BRAF CCDC8 CYTH2 DAPP1 H3C12 WDR11 ALYREF PTPRB TNPO1 GARRE1 LAD1 SPAST SCNM1 PRRC2C MACF1 PRR5L
SYNE4 VRK2 NUMBL KCNJ8 SACK1F DAPK3 FGF1 RRAS EDF1 MINK1 CSNK1E RAB8A HPSE ZIC2 DAB2IP PAK4 TTN SPTBN1 ASIC2 NUMA1 GPKOW MYO1E SH3RF2 KIF26A TUBA3D
PELI1 BIN2 HNF4A RAB8B INSR MEPCE TRIOBP FRYL AFAP1 LRCH4 PUM2 CIC NYAP2 DCAF1 SRSF4 DDX5 PTGDR2 SNRK PARVB RPP38 KSR1 ACAP1 ITCH GIPC1 TLN2
EPS8 STRN MED29 RASGEF1A FARP1 TCEAL1 VDAC2 ILK HASPIN PLEC KIF14 CERT1 PYM1 CDKN1A PPP1R13L PYGO2 RACGAP1 INCENP RPL3 TRIP12 CTTNBP2NL PGK1 SCN1A STON2 KIAA1549L
SEPTIN9 VDAC1 BAIAP2 DERL1 CBL MYH13 NR2F6 MOB1A SLC45A4 TNIK PEBP1 EVI2A EHD4 SLC44A2 SPEN SLC30A1 MTMR10 SRI HRH1 CLK2 TCF3 NOTCH2 PPP1R13B ACTN2 KCNJ12
DENND1A VPS37B MAP3K11 TMEM169 RAB3A ARPC4 CTNNB1 RAB3D MAP7D3 FHDC1 ANKS4B HERC2 TTC7A TUBA3C CEP72 CDCA3 TRA2B NEDD1 H3C4 CCT6A ASAP1 CEP192 TBC1D3 MSH6 NF1
ZFYVE26 TUBA1B LMBRD2 TMEM245 TNNI3 PLEKHA5 JPH1 GSTA4 PNP HNRNPA2B1 CBX3 LIG3 BANK1 CDK11A SORBS3 LRCH1 ZNF592 TMEM237 TICRR TBC1D4 USP6 HNRNPF HECTD1 CPOX MYO18A
ZC3H13 ELMO2 IFI16 AKAP6 BUB1B UNK HOXA9 CDK11B ACTN1 DCLRE1C DTL KIN MSL3 RRP1B RAF1 FAM178B DEF6 PKP2 SYK ATP8B1 UBE2O ALDOB ADAR SEC16A CNN1
IRS4 IRS1 E4F1 AFAP1L1 PDLIM4 TJP1 ACTG1 CYTH3 UBASH3B PDK1 LARP1 SRSF2 DEK MDM2 NCKAP5L LPAR1 TBC1D5 FMNL2 ANAPC1 NPR1 GPATCH8 KAZN ADRA1A BRAT1 GIPC3
ACTA1 ARHGAP21 ZIC1 GARS1 AEBP2 PROSER2 TNNI1 MIS18BP1 H3C3 NHSL1 COBLL1 BCLAF1 SYT6 RIGI MKI67 ERCC5 ACTN4 FRMD4B LPP CASKIN2 H3C11 NMNAT1 PAPSS2 SNAPIN NUMB
HSP90AB1 PEAK1 SRCAP RBM25 MCTP2 FXYD1 TRPA1 DDX17 MLLT10 GPATCH11 PDLIM5 MYO1G GRIA1 FOXA2 TP53 POM121C AURKB PAK2 RCC2 LIX1L MYL9 STK26 ARHGAP35 PTPN18 FBXW7
ANXA1 NCKAP5 VDAC3 H3C2 TNS2 SMCR8 RAB11FIP1 TARS1 NUSAP1 WASHC2C ELF1 GIMAP1-GIMAP5 ENAH FAM117B AIP AGPS LSG1 CHD1L AHNAK EEF2K JUND ADAM10 ADRA2A SH3KBP1 PARP4
MAP7 TUBA1A TACC2 CYTIP P4HB CASP3 SHOC2 SH3PXD2A GMPR2 MTCL2 PIMREG ARMC1 ILF3 UBTF DYNC1H1 PHRF1 ORC2 HNRNPH3 ATP8B2 RASAL3 EIF4G1 SSH2 REEP3 ARHGAP32 RET
ZNF777 ATP7A DNM3 USP32 STK3 FAM111B PHF2 BAX CD36 BTBD7 SACK1H HDAC5 APTX MOB1B EXOC1 PAWR ELFN1 SLK SLC39A7 NOLC1 LIMS1 PTPN3 KIF2C ACTB EPS8L1
FNBP1 SCAMP4 CCDC88A DOCK7 EVA1B CDK16 OSBPL9 AGAP3

Kinase: HGK (mitogen-activated protein kinase kinase kinase kinase 4)
